Gene set: SMAD9
Species: Homo sapiens
Database: Enrichr library PPI Hub Proteins
Set type: proteins that physically interact with the named protein or belong to its complex
Resource: http://amp.pharm.mssm.edu/X2K

Genes (121):
- ABTB1 (ankyrin repeat and BTB domain containing 1)
- ACTB (actin beta)
- ACVR1 (activin A receptor type 1)
- AFF1 (ALF transcription elongation factor 1)
- AP2A1 (adaptor related protein complex 2 subunit alpha 1)
- ARHGAP9 (Rho GTPase activating protein 9)
- ARID1B (AT-rich interaction domain 1B)
- ARNT (aryl hydrocarbon receptor nuclear translocator)
- ASB2 (ankyrin repeat and SOCS box containing 2)
- ASH2L (ASH2 like, histone lysine methyltransferase complex subunit)
- BAZ1A (bromodomain adjacent to zinc finger domain 1A)
- BMPR1A (bone morphogenetic protein receptor type 1A)
- BMPR1B (bone morphogenetic protein receptor type 1B)
- BTG2 (BTG anti-proliferation factor 2)
- CAMSAP1 (calmodulin regulated spectrin associated protein 1)
- CEP135 (centrosomal protein 135)
- CHPF (chondroitin polymerizing factor)
- CLPB (ClpB family mitochondrial disaggregase)
- CPXM2 (carboxypeptidase X, M14 family member 2)
- CSH1 (chorionic somatomammotropin hormone 1)
- CTR9 (CTR9 component of Paf1/RNA polymerase II complex)
- CXXC5 (CXXC finger protein 5)
- CYP11A1 (cytochrome P450 family 11 subfamily A member 1)
- DIAPH3 (diaphanous related formin 3)
- DKK1 (dickkopf Wnt signaling pathway inhibitor 1)
- DNAJA3 (DnaJ heat shock protein family (Hsp40) member A3)
- DNAJC7 (DnaJ heat shock protein family (Hsp40) member C7)
- DST (dystonin)
- DSTN (destrin, actin depolymerizing factor)
- E4F1 (E4F transcription factor 1)
- EIF3C (eukaryotic translation initiation factor 3 subunit C)
- EIF3CL (eukaryotic translation initiation factor 3 subunit C like)
- EIF3E (eukaryotic translation initiation factor 3 subunit E)
- EIF3F (eukaryotic translation initiation factor 3 subunit F)
- EVC2 (EvC ciliary complex subunit 2)
- EXPH5 (exophilin 5)
- FLI1 (Fli-1 proto-oncogene, ETS transcription factor)
- FN1 (fibronectin 1)
- FTL (ferritin light chain)
- GRN (granulin precursor)
- HEY1 (hes related family bHLH transcription factor with YRPW motif 1)
- HEYL (hes related family bHLH transcription factor with YRPW motif like)
- HMGA2 (high mobility group AT-hook 2)
- HUWE1 (HECT, UBA and WWE domain containing E3 ubiquitin protein ligase 1)
- KAT2A (lysine acetyltransferase 2A)
- KAT2B (lysine acetyltransferase 2B)
- KDM6A (lysine demethylase 6A)
- KMT2D (lysine methyltransferase 2D)
- LEMD3 (LEM domain containing 3)
- LMO4 (LIM domain only 4)
- LNPEP (leucyl and cystinyl aminopeptidase)
- LRP5 (LDL receptor related protein 5)
- MACO1 (macoilin 1)
- MAN1A2 (mannosidase alpha class 1A member 2)
- MAN1C1 (mannosidase alpha class 1C member 1)
- MAN2B1 (mannosidase alpha class 2B member 1)
- MBD1 (methyl-CpG binding domain protein 1)
- MCM3AP (minichromosome maintenance complex component 3 associated protein)
- METAP1 (methionyl aminopeptidase 1)
- MGAT1 (alpha-1,3-mannosyl-glycoprotein 2-beta-N-acetylglucosaminyltransferase)
- MTMR10 (myotubularin related protein 10)
- MTMR11 (myotubularin related protein 11)
- NAGK (N-acetylglucosamine kinase)
- OTUB1 (OTU deubiquitinase, ubiquitin aldehyde binding 1)
- PABPC4 (poly(A) binding protein cytoplasmic 4)
- PAPPA (pappalysin 1)
- PELP1 (proline, glutamate and leucine rich protein 1)
- PHKA2 (phosphorylase kinase regulatory subunit alpha 2)
- PIR (pirin)
- PKP2 (plakophilin 2)
- PLEC (plectin)
- PNPLA2 (patatin like domain 2, triacylglycerol lipase)
- PPARD (peroxisome proliferator activated receptor delta)
- PPP2R5E (protein phosphatase 2 regulatory subunit B'epsilon)
- PSAP (prosaposin)
- PSMD8 (proteasome 26S subunit, non-ATPase 8)
- QARS
- RANBP9 (RAN binding protein 9)
- RFX1 (regulatory factor X1)
- RMND5A (required for meiotic nuclear division 5 homolog A)
- RNF123 (ring finger protein 123)
- RRBP1 (ribosome binding protein 1)
- RUBCN (rubicon autophagy regulator)
- SECISBP2 (SECIS binding protein 2)
- SF3B1 (splicing factor 3b subunit 1)
- SIL1 (SIL1 nucleotide exchange factor)
- SKIC3 (SKI3 subunit of superkiller complex)
- SMAD2 (SMAD family member 2)
- SMAD3 (SMAD family member 3)
- SMAD4 (SMAD family member 4)
- SMAD6 (SMAD family member 6)
- SMAD7 (SMAD family member 7)
- SMAD9 (SMAD family member 9)
- SMG1 (SMG1 nonsense mediated mRNA decay associated PI3K related kinase)
- SNRNP70 (small nuclear ribonucleoprotein U1 subunit 70)
- SPTBN1 (spectrin beta, non-erythrocytic 1)
- STAG1 (STAG1 cohesin complex component)
- SVEP1 (sushi, von Willebrand factor type A, EGF and pentraxin domain containing 1)
- TBCD (tubulin folding cofactor D)
- TERF1 (telomeric repeat binding factor 1)
- TINAGL1 (tubulointerstitial nephritis antigen like 1)
- TOB1 (transducer of ERBB2, 1)
- TRIM29 (tripartite motif containing 29)
- TRIP12 (thyroid hormone receptor interactor 12)
- TWNK (twinkle mtDNA helicase)
- UBA6 (ubiquitin like modifier activating enzyme 6)
- UBE3A (ubiquitin protein ligase E3A)
- UBQLN1 (ubiquilin 1)
- UBQLN4 (ubiquilin 4)
- UNC45A (unc-45 myosin chaperone A)
- VCPIP1 (valosin containing protein interacting protein 1)
- VPS8 (VPS8 subunit of CORVET complex)
- XAB2 (XPA binding protein 2)
- YWHAQ (tyrosine 3-monooxygenase/tryptophan 5-monooxygenase activation protein theta)
- ZEB2 (zinc finger E-box binding homeobox 2)
- ZNF484 (zinc finger protein 484)
- ZNF557 (zinc finger protein 557)
- ZNF587 (zinc finger protein 587)
- ZNF592 (zinc finger protein 592)
- ZNF83 (zinc finger protein 83)
- ZSCAN4 (zinc finger and SCAN domain containing 4)
